Regulation of Proteasomal Protein Catabolic Process (GO:0061136)
Homo sapiens, Enrichr library GO Biological Process 2026

Set type: genes annotated to a Gene Ontology biological process
Resource: http://www.geneontology.org/

Genes (86):
XPO1 PSMA3 FOXF2 DNAAF4 GPX1 ECSCR DAB2IP SEM1 LAMP3 ADRM1 HSP90AB1 FBXW7 PSMD1 KCNE2 PSME3 PSMD8 PSMD3 TMTC3 PSMA4 USP19 TMF1 PSMC5 PSMA2 USP14 PSMA1
PRKACA PSMB2 RAD23A RHBDF1 PSMF1 NEURL3 APOE PSMC6 DDRGK1 PSMC4 GABARAPL2 PSMD12 ZNF418 DESI1 OPHN1 PSME3IP1 PSMD11 PPEF1 UBQLN4 PSMC3 PSMD6 PSMC2 PSMB7 PSMB6 NUPR1
PSMC1 PINK1 PSMB4 PSME2 TREM2 PSMB3 UBB PKD1 ARAF PSMD14 NUDT15 PSMA7 BAG2 PSMA6 PSMD7 MARCHF7 ALAD PSMD13 GNA12 PSMA5 FMR1 RAD23B F8A1 OSBPL7 PRKCG
PSMD4 HERPUD1 GLMN UCHL5 COMMD1 PSMD2 PSMB5 UFL1 PRKN PSMB1 PSME1
